Compound: flumazenil
Species: Homo sapiens
Database: DSigDB
Evidence: text mining of abstracts

Genes named with it (5):
- CDT1 (chromatin licensing and DNA replication factor 1): PMID 22455873, 22455873, 23143088, 23143088, 21321274
- HTR4 (5-hydroxytryptamine receptor 4): PMID 21767622, 21855555, 23481219, 24312076, 23432968, 22472106
- SLC25A20 (solute carrier family 25 member 20): PMID 21788318, 24963281, 21511007, 21264261, 23481219, 20363233
- SLC6A3 (solute carrier family 6 member 3): PMID 20696179, 23265897, 21609773, 23175709, 23293594, 21073964
- TRAPPC9 (trafficking protein particle complex subunit 9): PMID 20814674, 24764161, 20665726, 21382452, 21382452, 24988461
